Relations of Homo sapiens UBQLNL in MSigDB transcription factor motif sets, through Pathway Commons

UBQLNL has its expression controlled by JUN; PAX4; SREBF1; ZBTB18.